Organism: Homo sapiens
Source: Enrichr library Rummagene transcription factors
Set type: gene sets mined from supplementary tables of open-access papers
Resource: https://rummagene.com/

Genes (60):
RPS26P11, KLHL36, LILRA3, DTNA, FIZ1, ZNF710, UCP3, LILRA2, MED17, SERINC2, SERPINB3, BLTP3B, SUCLA2, LSM14B, LILRA4, H3C15, PRELID3B, KANK1, TUBB2A, FOXR2, KCNB2, TEAD2, BTN2A3P, ZCCHC17, OR6X1,
LRRC30, SMIM29, LILRB1, LILRB5, MAP3K2, H3C14, MARCHF4, PENK, SND1, SLC44A3, STPG2, SEC14L2, DDX19B, GZMK, H3C13, BTN2A2, CYP46A1, SHC3, SERPINB4, RPS26, LILRA6, SIGLEC5, LILRA1, CHCHD10, DHDH,
SIGLEC14, IL3, BMAL1, DDX49, BTN2A1, OR10A6, GSK3B, LILRB2, CACNG3, DHX58

Set: PMC9727756-media-2.pdf-76-DMTF1 DMTF1
Study: PMC9727756
